Organism: Arabidopsis thaliana
Source: Gene Ontology annotations
Aspect: cellular component
Evidence codes: IBA biological aspect of ancestor; IDA direct assay

Genes annotated directly (2):
- AT3G16310 (mitotic phosphoprotein N' end (MPPN) family protein): part of, IBA
- AT4G11790 (Pleckstrin homology (PH) domain superfamily protein): part of, IDA PMID:41206590

GO term: nuclear pore nuclear basket
A filamentous, cage-like assembly on the nuclear face of the nuclear pore complex (NPC). In S. cerevisiae, Mlp1p and Mlp2p are two major components of the NPC nuclear basket. In vertebrates, Tpr is a major component.
Identifier: GO:0044615
Parent terms: is a nuclear protein-containing complex; part of nuclear pore
